Relations of Homo sapiens SNRNP27 in MSigDB transcription factor motif sets, through Pathway Commons

SNRNP27 has its expression controlled by ELK1.